UPK3B (Homo sapiens): relations recorded in curated interaction databases

UPK3B interacts with AP1G2 (BioGRID) [PMID 33961781]; CFTR (IntAct) [PMID 35156780]; DDX19B (BioGRID) [PMID 33961781]; FAM136A (BioGRID) [PMID 33961781]; HSPA5 (BioGRID) [PMID 26186194, 33961781]; MYO18A (IntAct/BioGRID) [PMID 26186194, 28514442, 33961781]; SLC25A15 (BioGRID) [PMID 33961781]; TRMT2A (BioGRID) [PMID 33961781]; TUBA1A (BioGRID) [PMID 33961781]; TUBB8 (BioGRID) [PMID 33961781]; UPK1B (HPRD) [PMID 12446744].